Gene list: HCC1897 (part 2 of 2)
Species: Homo sapiens
Database: Harmonizome dataset CCLE Cell Line Gene CNV Profiles
Description: cell line derived from lung (Cancer Cell Line Encyclopedia)
Set type: cell line
Association: gene-cell line associations by copy number variation of gene across cell lines
Measurement: copy number variation by microarray

Low copy number, continued:
EGFL8, LOC100507547, PRRT1, GPSM3, ADGRF5, MEP1A, RBP3, RSPH14, GNAZ, NFKBID, APLP1, KIRREL2, SDHAF1, THAP8, CLIP3, ALKBH6, CAPNS1, TJAP1, LRRC73, DLK2, POLR1C, YIPF3, XPO5, POLH, SATB2-AS1,
DNPH1, TTBK1, ZNF318, SLC22A7, CRIP3, SATB2, IGLL1, FAM187B, DAPK2, OAZ2, HPN-AS1, SCN1B, FXYD7, FXYD1, LGI4, ZNF792, GRAMD1A, HPN, FXYD3, USP49, USP3-AS1, FBXL22, CAVIN2, STAT4, TMEFF2,
ZBTB11-AS1, PCNP, ARB2BP, PDCL3P4, TRMT10C, ZBTB11, IMPG2, MOCS1, PAQR5, SLC4A3, STK11IP, INHA, OBSL1, TFAP2B, C2CD4A, MAP2K1, DNAJA4, SLC39A10, SKIC8, CRABP1, EIF2D, C2CD4B, HYKK, PSMA4, PIAS1,
SUCLG2, NOX5, EPHX1, BCL2A1, ST20-AS1, ADGRF4, ZFAND6, MEGF11, KDM4C, MAPK4, DHX38, LOC100128682, LACTB, APH1B, LOC644189, CXCR2, CXCR1, NHEJ1, CATIP, TMBIM1, SNORA38, BAG6, GUCA1A, ADGRF1, ZNF850,
CYP39A1, OPN5, HYCC2, CFLAR, BZW1, LOC100507140, ADGRF2P, CFLAR-AS1, RNF8, PIM1, CCDC167, CMTR1, SYNE4, HLA-DPB2, MAIP1, TBCC, ATP6V0CP3, PTK7, SRF, COL22A1, BICRAL, PEX39, RPL7L1, MIR5196, FXYD5,
NR2E3, OR5H14, OR5AC2, OR5H1, OR5H15, KLHDC3, GNMT, CNPY3, PTCRA, MEA1, RRP36, PPP2R5D, PEX6, CUL7, MRPL2, RPL24, KLC4, CEP97, SENP7, ZNF790, ENTREP2, GAS7, CSNK1G1, ACCS, FARSB,
WDR12, CARF, PIP4K2A, SCGB1B2P, SCGB2B2, WTIP, OR5H2, OR5H6, OR5K1, OR5K4, CLDND1, GPR15, OR5K2, ST3GAL6-AS1, ST3GAL6, VPS13C, ZNF302, ZNF599, ZNF181, LOC400685, CTSH, MORF4L1, ADAMTS7, NSDHL, KCTD15,
SMAD3, IREB2, HCRTR2, GFRAL, RASGRF1, FBXO9, CUL9, ST20, LINC00927, TRAM2, TPM1, RPS27L, RAB8B, CA12, CXCR2P1, RUFY4, GPBAR1, AAMP, PNKD, CNPPD1, MIR586, PRRC2A, TRIP4, RUNX2, NOTCH4,
ZNF567, CFHR1, HLA-DRB5, LOC728752, ZNF566, MGC15885, APOL2, MIR190A, TNFRSF21, NDUFB3, AOX1, CASP10, ORC2, ZNF529, ZNF382, ZNF260, TMEM217, TBC1D22B, ADPGK-AS1, LARP6, THAP10, RIOX2, TMEM63A, TYW5, COL21A1,
UBR2, PRPH2, CD22, LINC00904, ZNF30, CCND3, LOC200726, ADAM23, MIR129-2, HNRNPKP3, MIR670, API5, CRYGB, CRYGC, CRYGD, PLEKHM3, GABRR3, CDC50CP, SNORD11, NOP58, SNORD70, SNORD11B, DLG2, NXPE3, ZNF790-AS1,
GRXCR1, LINC01512, HLA-DOB, EXT2, ACCSL, MOGAT1, ICA1L, GARRE1, GPI, UBA2, PDCD2L, CCDC140, ADCY10P1, FAM117B, OR5K3, SEC14L1P1, C11orf96, CPOX, HSD17B12, TFG, SCGB2B3P, GSTA4, MIR184, CILK1, SENP8,
ANKRD34C, GCM1, FAH, IDH1-AS1, IDH1, RPE, CRYGA, TMEM14A, CCNYL1, MIR4775, FZD5, METTL21A, KCNK16, ARPC2, IGFBP5, FFAR1, RPL37A, LINC01387, PSMB9, ANKS1B, SOX11, DHFR2, SPATS2L, AOX2P, SGO2,
KCTD18, NIF3L1, CLK1, PPIL3, HCN4, APOL1, HIGD2B, MIR630, GOLGA6B, BBS4, BMP5, BAG2, RAB23, CT62, DEF6, C2orf69, CLPSL2, ZNF76, FANCE, RPL10A, LRRC49, EEF1B2, SNORA41, SNORD51, MIR3130-1,
MIR3130-2, TTC17, LYNX1, DIP2A, ZNF345, KCNK17, KCNE4, MIR5685, RPS16P5, ALX4, ELOVL5, LARGE1, CD28, XTBD1, ABCC10, CD300C, NCALD, TOMM70, LNP1, TBC1D23, PTCHD4, HECW2, SAR1B, NSUN3, LOC646938,
SLC7A10, LRP3, CEBPA, CEBPG, CEBPA-DT, MTHFS, ST20-MTHFS, MYL1, MINAR1, TNS1, IGFBP2, TRERF1, SNORD67, MIR5582, C6orf132, CREB1, TNP1, PI16, COL15A1, STX19, CASP8, TMEM237, TRAK2, STRADB, RAB36,
WDR87, LOC644554, ZNF781, ZFP30, ZNF607, ZNF540, ZNF571-AS1, ZNF571, ZNF573, ZNF569, ZNF461, EPHA4, MIR4462, ADPGK, HEXA-AS1, HEXA, BEND6, FOXB1, HSP90AB4P, CRYBG3, ARL6, CSTPP1, TMEM202, GRAMD2A, GP1BB,
SEPTIN5, SEPT5-GP1BB, PPIL1, LINC01249, LHFPL5, SRPK1, MIR5690, ARMC12, TEAD3, SCUBE3, MTCH1, ACSL3, NDUFS1, GCSHP3, CMKLR2, MDH1B, FASTKD2, NRP2, FZD7, ZFP82, COL8A1, TMEM45A, DGCR6L, MIR1286, KLHL22,
RTN4R, ZNF829, GCNT3, NFKBIZ, SGPP2, LINC00488, LINC01205, C3orf85, DPPA2, DPPA4, CTLA4, ZPLD1, KIFC1, ZBTB9, LSM14A, PKHD1, MIR3661, UBE2B, PAX3, SKP1, TCF7, ALKBH3-AS1, CELF1, ALKBH3, ICOS,
NIT2, LOC100507205, RHPN2, GPATCH1, FAAP24, TMED3, MIEN1, MIR4728, MAP2, TCAP, PNMT, STARD3, ACADL, PGAP3, LRP4-AS1, LOC100507443, C2orf80, TBC1D16, KANSL1L, REC114, PECR, TMEM169, INSYN1, CD276, KIF6,
MIR1275, SMIM29, HMGA1, CDKL3, TBC1D21, RPS10, SPDEF, NUDT3, RPS10-NUDT3, CREB3L1, CHRM4, DGKZ, MIR4688, MDK, PACSIN1, MIR628, LEMD2, MLN, LINC01016, LINC01963, PIGB, XRCC5, LINC00879, SUMO1, TAP1,
DPF1, MADD, MYBPC3, RAPSN, PSMC3, NR1H3, ACP2, FAM81A, ZNF527, DDB2, ARFGAP2, PACSIN3, AQP9, ZNF793, ZNF570, KRT38, LOC100505782, KRT31, GSTA1, KRT34, PRB2, TBX1, C6orf89, SACK1B, CLPS,
TCP11, SNRPC, TULP1, CLPSL1, PPARD, KIAA1586, ZNF451, IFNL1, IFNL2, MAPK13, ACP7, MIR3921, FGD2, INO80D, ZDBF2, CPO, SLTM, KCNK5, ZNF74, SAYSD1, LOC152225, TSLIG3C, SPRED3, RASGRP4, GGN,
BNIP2, PSMD8, NEUROD2, PPP1R1B, UQCC2, CYP20A1, PHF1, CUTA, MIR5004, BAK1, LINC00336, GGNBP1, ATIC, FN1, TUBA3C, SLC7A9, RGS9BP, TDRD12, NUDT19, ZNF875, CHST8, KRT37, SAXO2, MEX3B, PTH2R,
PIKFYVE, CKAP5, ZNF408, LANCL1, NPTN, PPP1R14A, SPINT2, PIERCE2, LOXL1-AS1, STARD5, TMC3, MIR549A, MIR3160-1, MIR3160-2, HCG26, HCP5, GRB7, CFAP161, IDH3A, RSL24D1, RAB27A, PYGO1, BRPF3, LOC284412, CDK15,
PDCD5, POLR2M, ZNF507, LOC400684, DPY19L3, PRTG, MIR4761, SLC39A13, RCAN2, ARL13B, ESPNP, CATSPERT, NEO1, LOC645752, FLACC1, HCG22, KRT32, KRT35, KRT36, KRT17, KRT42P, KRT16, LINC00636, ILRUN, SCG2,
FREY1, MINDY2, PEX16, LARGE2, CELF6, PKM, UACA, KRT19, KRT15, KRT13, TAF11, CPEB1, SLC26A8, MAPK14, MAPK8IP1, BLTP3A, CAPN12, LINC03103, GMFG, LRFN1, SYCN, NCCRP1, IFNL3, JADE2, MIR2355,
LOC100131047, MIR2116, CCNB2, MRPS12, SARS2, FBXO17, PI4KA, SCARF2, FBXO27, GTF2A2, KCNK6, YIF1B, C19orf33, CATSPERG, SLC35C1, LGALS7B, CRY2, ITPR3, LINC00662, SYNGAP1, PPP2CA, MRPL44, SERPINE2, RETNLB, H3P6,
DCBLD2, F2, ARHGAP1, ADAMTS7P1, GOLGA6L10, SMARCAL1, TSHZ3, AMPD2, CCPG1, DNAAF4, CEMIP, MICA, TINAG, ALS2, MPP4, SYT13, NTM, PCSK6, TLN2, ANKRD27, ETV7, ZNF280D, LOC253044, LRP4, BNIP5,
KRT14, KRT9, GLO1, AP1S3, CCDC54, BBX, GLIS3, PARP6, LEUTX, LINC00635, FTCDNL1, LGALS4, MIR4530, ZFP36, MED29, PAF1, SAMD4B, PLEKHF1, EIF3K, POP4, C19orf12, PAK4, SUPT5H, DLL3, TIMM50,
PLEKHG2, RPS16, LGALS14, WDFY1, CLC, C5orf15, ZPBP2, CCL20, EFL1, UNC80, LOC100130451, CSTF3-DT, CSTF3, MIR5702, NFKBIB, CCER2, HNRNPL, ECH1, RINL, SIRT2, LDHAL6B, CDK12, RNF111, LOC100505835, ABI2,
RAPH1, C11orf91, TRAT1, ATG13, KRTAP17-1, KRTAP16-1, LINC00882, CPS1-IT1, CPS1, MIR1343, CDKN1A, ELF5, RAB44, PAX6, SRSF3, IKZF3, PEPD, DNAAF4-CCPG1, TP53I11, IL16, TLNRD1, MESD, MIR4514, LINC02716, ABHD17C,
LINC00926, LOC100507384, LOC729911, LOC91450, SH2D7, TBC1D2B, PXT1, LOC221122, ZNF383, GSDMB, SLC19A3, GRM4, GSTA2, EIF3M, RCN1, DEPDC7, LINGO1, ADAM10, STK38, CCHCR1, LINC00974, FBXO3, C15orf40, RAMAC, WHAMM,
FSD2, SCARNA15, LGALS16, LGALS17A, EID2B, LOC100129935, EID2, SELENOV, LGALS13, LOC151484, GPR55, ANKS1A, LINC00906, KRTAP9-9, CD2AP, ACTN4, LGALS7, MAP4K1, LOC646736, LOC100294145, UQCRFS1, ZNF536, VDAC1, MIR3973, FJX1,
HIPK3, LINC00294, APOL4, OPCML, VWC2L-IT1, CLDN5, ZFAND3, LINC00895, CXADR, LOC100289656, RFX7, WHAMMP2, FAM124B, CUL3, HHLA2, HARBI1, AMBRA1, KRT33A, CAT, DIRC3, MIR3925, HLA-DQB2, STAC2, CACNB1, RPL19,
ARL5C, ADGRG7, ORMDL3, RAG1, ABI3BP, RAG2, TM4SF20, MFF, MIR5703, SLC19A4P, TIPE3, PLXDC1, FBXO47, LRRC37A11P, FGFRL1, IDUA, SLC26A1, KLHL31, LOC283692, LOC338963, AP3B2, LOC145783, CCDC73, PRRG4, AP4E1,
DCAF13P3, PAX6-AS1, MIR4713, USP50, KRTAP4-9, KRTAP4-1, KRTAP4-3, KRTAP4-2, KRTAP4-5, KRTAP4-4, KRTAP4-6, KRT10-AS1, KRT39, KRT12, KRT23, KRT20, KRT10, KRT28, KRTAP3-1, KRTAP3-2, KRTAP3-3, KRT40, KRTAP1-5, LMO2, NAT10,
CIP2A, ONECUT1, SNORD82, SNORA75, SNORD20, SPATA3, B3GNT7, SPATA3-AS1, PTMA, PSMD1, HTR2B, LINC00471, MIR1471, COPS7B, NPPC, PDE6D, C2orf72, LEO1, KRTAP9-2, TEX44, URI1, DAW1, FSHB, DST, ARL14EP,
TRAF6, CMSS1, FILIP1L, FOXD4, IRS1, STAT1, KRTAP9-4, DZIP3, UFD1, ANXA2, KIAA1549L, LINC00607, BARD1, MIR548F2, ALPP, CD44, MIR4439, IFT57, PUDP, GLP1R, APIP, VWC2L, LTBP1, MIR1266, ZNF609,
ZNF284, MAG, TCP11L1, VSTM2B, KIAA1217, IGFBP4, PRDM11, ZNF585B, LRRC3C, GSDMA, CSF3, KRT26, KRT25, PSMD3, KRT27, CD47, GJD3, ZNF585A, NMB, LINC00933, WDR73, KRT222, SMARCE1, SEC11A, ZSCAN2,
SCAND2P, TXNRD2, ALPK3, MED1, BMPR2, COL4A3, CBLB, LASP1NB, BCL2L10, LOC100131347, UBE2Q2P1, LOC283693, USP8, TMOD2, QSER1, ARPP19, LRRC1, SPPL2A, KRTAP4-7, KRTAP9-1, KRTAP4-12, KRTAP4-8, TRPM7, KRTAP1-3, GOLGA6L6,
CAPRIN1, GOLGA8CP, MIR4515, BNC1, TM6SF1, ECEL1, HDGFL3, RYR1, MIR4777, NUCLEOLIN, ARMC9, CRHBP, AGGF1, ZBED3, SNORA47, S100Z, ALK, GPR179, MRPL45, MYH15, IMMP1L, MSL3B, HJURP, KCNA4, NEU2,
TRIM44, RHOV, SPMAP1, MIR4727, SNORA21, CWC25, PIP4K2B, DCDC1, MIR4776-2, MIR4776-1, DNAH8, MNS1, C22orf39, MRPL40, BTF3, UTP15, ANKRA2, MORC1, PGAP1, SPP2, F2R, NCRUPAR, CEP89, ECEL1P2, FLJ16171,
IGF1R, FOXD1, TMEM174, PTPRN2, EHF, KRTAP9-8, GABPB1-IT1, HDC, CHAC1, DLL4, CAB39, LOC151475, VPS18, ZNF45, KIR2DL3, LOC100379224, ZNF155, ZNF221, ZNF225, ZNF224, ZNF230, ZNF234, PNPLA1, ZNF112, ZNF235,
F2RL2, CHST1, TNS4, CCR7, ZNG1F, FOXD4L6, AGFG1, TMOD3, GNB5, SLC24A5, CTXN2, MYEF2, TEX9, LYSMD2, ZNF285, SPHKAP, SCG3, DMXL2, GLDN, RCN2, DIP2C, NR1D1, ALCAM, EIF4E2, MIR5001,
TIGD1, CHRNG, CHRND, ALPI, PHF21A, SNORC, EFHD1, TSPAN3, ARIH1, B9D2, EXOSC5, TMEM91, BCKDHA, TGFB1, ATOSA, ZNF222, ZNF223, SOCS7, MIR4726, MIR4734, PCGF2, EPOP, MLLT6, CISD3, PSMB3,
LOC100286922, SCARNA5, SCARNA6, SAG, FAT1, RPL23, PPM1F, SPINT1, TOP3B, EID1, NBEAP1, LINC01193, GREM1, SCG5, NEDD4, APOE, BCL3, MREG, TOMM40, NECTIN2, CEACAM16, FAM219B, MPI, PDHX, MIR4531,
CEACAM19, MIR4712, GABPB1-AS1, ARHGAP11A, LOC100505715, ZNF226, ZNF227, ZNF233, THRA, MED24, KRT24, CDC6, RARA, TOP2A, FBXL20, IGSF23, MAPK6, ZNF180, ZNF229, DISP2, DUT, KRTAP4-11, RAPGEFL1, SLC27A2, MIR548AP,
KCNJ13, GIGYF2, LINC00597, HERC2P9, DTWD1, FGF7, NMUR1, CYP2A13, AXL, B3GNT8, CYP2S1, ERICH4, DMAC2, ARL4C, EDC3, CYP1A1, CLK3, SEMA7A, HMG20A, NYAP2, CYP2B7P, UGT1A1, ZNF428, SRRM5, ZNF576,
CADM4, USP40, ATG16L1, ZNF546, PSMC4, DNAJB3P, COMMD9, GSTM4, HERC1, PPP1R14D, RHBDD1, SCAMP2, MIR211, CEP152, ZNF780A, DYRK1B, ZNF780B, LOC63930, YPEL1, CDC45, MIR4313, CIMAP1C, DNM1P35, PDCD6IPP2, GOLGA6L7,
NEIL1, MIR631, MAN2C1, GOLGA6D, GOLGA6C, COMMD4, SNX33, CSPG4, IMP3, SNUPN, DOCK10, PHGR1, CBLC, ANKRD63, PAK6-AS1, CCDC9B, PAK6, TRAPPC6A, APOC4-APOC2, RELB, CLASRP, APOC4, APOC1, GEMIN7, APOC1P1,
ZNF296, PPP1R37, BCAM, APOC2, PLCB2, BLOC1S3, EXOC3L2, COX5A, RPP25, PSG3, PPCDC, NSMCE3, LYPD4, DMRTC2, ARHGEF1, RPS19, CD79A, RABAC1, ATP1A3, TSPAN18, LOC283710, KLF13, ZNF404, PDE8A, ALDH1A2,
NOS2, SERTAD1, SERTAD3, ABCA12, MIR641, RSPH6A, KCNJ14, CYTH2, IFTAP, MYO5C, RPUSD2, IVD, KNSTRN, MRPL42P5, CHST14, BAHD1, LOC646214, CEACAM8, WIPF2, MSL1, CASC3, RASIP1, MAMSTR, FUT1, IZUMO1,
FGF21, SH3GL3, HNRNPUL1, CCDC97, SECISBP2L, DKFZP434J0226, IGFL2, ARID3B, UBL7, UBL7-DT, KCNN4, IRGC, SMG9, LYPD5, MLIP-IT1, ETHE1, LYPD3, ZNF575, PHLDB3, PAMR1, PLAUR, IRGQ, PINLYP, DGKD, EXD1,
BHMT, BHMT2, DMGDH, MIR5003, LMAN1L, ULK3, CPLX3, MIR4513, CSK, PSG8, EMP3, TMEM143, ODAD1, MTMR10, ZNF114, CARD8-AS1, FBL, FAN1, KRTAP9-3, GATM, AFG2B, AGBL1-AS1, NTN5, DBP, CA11,
PRMT2IP, FBXO22-AS1, FBXO22, SPHK2, RPL18, SYCE3, KLHDC7B, MIR3201, UBE2Q2, F2RL1, KLHL25, MIR1276, PTPN9, CLPTM1, WDR88, THBS1, FBXO46, BUB1B, SRP14, SRP14-DT, NKPD1, PMCHL2, CEACAM6, MIR642B, MIR642A, LOC90834,
OTP, CIB2, SCAMP5, CEACAM3, PVR, LOC440434, DMWD, DMPK, EFL1P1, GRIK5, ZNF574, LASP1, RPAP1, LTK, GABPB1, CEACAM22P, SCO2, CEACAM7, JMJD7, ZNF283, PDLIM4, MIR3936, SLC22A4, HSPA4, LYRM9,
ZCCHC10, HIPK4, PRX, SOWAHA, UQCRQ, GDF9, SHROOM1, LEAP2, P4HA2, PLD3, IL3, SUPT3H, LOC646762, SLC16A14, LMTK3, CSF2, HERC2P3, CCNP, TTC9B, TMEM175, DGKQ, COPS8, CYP1A2, KNL1, MIR4460,
CEACAM21, CEACAM4, CYP19A1, CEACAM1, CMYA5, TENT2, WHAMMP1, WT1, GCHFR, RAD51-AS1, RMDN3, DNAJC17, ZFYVE19, RAD51, C15orf62, SYMPK, NANOS2, FOXA3, MYO5A, NRG4, IGFL1, IGFL3, FOXN1, SPAG5-AS1, SPAG5,
RSKR, PIGS, UNC119, ALDOC, IRF2BP1, MIR4803, MYPOP, CARTPT, NGEF, OIP5-AS1, CHP1, SRCIN1, TERB2, INO80, HSD17B14, BCAT2, GPR4, JMY, SYNGR4, KDELR1, CGNL1, TMCO5B, LINC02915, MIR330, EML2-AS1,
EML2, NDUFAF1, PIM3, IL17REL, SLC13A2, MIR147B, SLC30A4, COXFA4L3, SLC28A2, PRG1, TEX101, MIR5090, MIR4467, ALKBH4, LRWD1, POLR2J, GIPR, SIN3A, SNRPD2, QPCTL, BLOC1S6, GPR176, LOC388553, SIX5, BRD1,
TUBGCP6, WDR41, KCTD20, LMF2, MIOX, NCAPH2, PLA2G4B, JMJD7-PLA2G4B, MIR4310, ITPKA, TYRO3, GSK3A, ERF, CEACAM5, ZNF526, HDAC10, MAPK12, MIR3936HG, IL4, CCNI2, IL13, NAA40, SEPTIN8, MIR1289-2, COX8A,
AFF4, C19orf47, DUSP14, BLVRB, TMEM160, SPACA4, SACK1E, C17orf78, CD59, PPY2P, PUS7, PYY2, MIR626, AKT2, MGA, MAP3K10, SHKBP1, MIR4633, ISOC1, ZCCHC9, EPHA6, CXCL17, IGFL4, KRTAP1-1, NOVA2,
ADM2, SORD, ABTB2, LOC283731, ISLR2, ZBED4, ISLR, STRA6, CCDC32, IKZF2, THBS4, KCNA7, NTF4, LIN7B, CGB8, CGB5, CGB7, CGB1, CGB2, SNAR-G1, SNAR-G2, CGB3, LHB, SNRNP70, RUVBL2,
C19orf73, TRAF4, SNORD4B, NEK8, TLCD1, SNORD42A, PTPRJ, SLC46A1, MAP1B, PTCD2, ARHGAP23, MRPS27, INPP5D, PPP1R15A, COL4A4, TULP2, DUOX1, DUOXA1, DUOXA2, PLEKHA4, MIR320E, FKRP, STRN4, OIP5, ALG12,
SLC1A5, DUOX2, CXADRP2, ICE2, GUCA1C, NUSAP1, STOML1, MOV10L1, RTF1, HMGN2P46, LGALS9, SQOR, GABRA5, BMF, FSIP1, MYO1E, MIR4522, WSB1, PANX2, TBCA, MARCHF4, MIR4323, LOC100505622, YWHAEP7, TRIM69,
TMCO5A, CEACAM20, DEDD2, ACSL6, TYMP, MAPKBP1, MAPK11, IL5, ERCC1, POLR1G, KIF3A, DDX52, PPM1N, HNF1B, RAD50, FOSB, RTN2, GOLGA6A, NPAS1, ZC3H4, ARHGAP35, FBXO36, SEBOX, MIR4723, VTN,
VMA12, SARM1, TNFAIP1, TMEM97, IFT20, KRT18P55, PRMT2, WDR72, NLK, WT1-AS, SULT2B1, MIR4732, ERAL1, MIR451B, MIR451A, MIR144, MINAR2, LOC284933, SLC27A6, PCDH15, SP100, SP140, PRSS56, CCDC61, MIR769,
PGLYRP1, PPP1R13L, XRCC1, SCAMP1, TBATA, COPS2, NDUFAF4P1, CYP2F1, LOC285847, PCAT19, TCF12, SHC4, MCCC2, CYP2B6, MIR4716, MTX3, PSTPIP1, BLTP2, FTL, GYS1, DHDH
